Gene list: cyp4b1
Species: Homo sapiens
Database: Harmonizome dataset GeneRIF Biological Term Annotations
Description: cytochrome P450, family 4, subfamily B, polypeptide 1. This gene encodes a member of the cytochrome P450 superfamily of enzymes. The cytochrome P450 proteins are monooxygenases which catalyze many reactions involved in drug metabolism and synthesis of cholesterol, steroids and other lipids. This protein localizes to the endoplasmic reticulum. In rodents, the homologous protein has been shown to metabolize certain carcinogens; however, the specific function of the human protein has not been determined. Two transcript variants encoding slightly different isoforms have been found for this gene. [provided by RefSeq, Jul 2008] (NCBI Entrez Gene Database, 1580)
Set type: biological term
Association: gene-biological term associations from literature-supported statements describing functions of genes
Measurement: association by literature curation

Genes (2):
CYP4B1, SLC19A3
